GO term: glutathione binding
Species: Mus musculus
Database: Gene Ontology annotations
Description: Binding to glutathione; a tripeptide composed of the three amino acids cysteine, glutamic acid and glycine.
Identifier: GO:0043295
Parent terms: is a anion binding; is a modified amino acid binding; is a oligopeptide binding; is a sulfur compound binding
Aspect: molecular function
Evidence codes: IEA electronic annotation; ISO sequence orthology; ISS sequence or structural similarity

Genes annotated directly (5):
- Gss (glutathione synthetase): enables, ISS; ISO; IEA
- Gstm4 (glutathione S-transferase, mu 4): enables, IEA; ISO
- Gstm5 (glutathione S-transferase, mu 5): enables, IEA; ISO
- Gstm7 (glutathione S-transferase, mu 7): enables, IEA; ISO
- Ptges2 (prostaglandin E synthase 2): enables, ISS

Genes annotated directly: enables, ISO (11):
Gstm1 Ltc4s Gstm3 Gsta5 Gstm6 Gsta1 Mgst1 Gsta3 Gstm2 Gsta2 Gsr

Genes annotated directly: enables, ISS; IEA; ISO (4):
- Lancl1 (LanC (bacterial lantibiotic synthetase component C)-like 1)
- Mgst2 (microsomal glutathione S-transferase 2)
- Mmachc (methylmalonic aciduria cblC type, with homocystinuria)
- Ptges (prostaglandin E synthase)
